Organism: Homo sapiens
Source: DSigDB
Evidence: PubChem bioassay activity

Targets (3):
- HTR6 (5-hydroxytryptamine receptor 6)
- HTR7 (5-hydroxytryptamine receptor 7)
- HTR1A (5-hydroxytryptamine receptor 1A)

Compound: Iloperidone
